GO term: RNA nuclease activity
Species: Candidozyma auris
Database: Gene Ontology annotations
Description: Catalysis of the cleavage of phosphodiester bonds in chains of RNA.
Identifier: GO:0004540
Synonyms: ribonuclease activity
Parent terms: is a nuclease activity; is a catalytic activity, acting on RNA
Child terms with annotated genes: RNA endonuclease activity (19); RNA exonuclease activity (7); tRNA-specific ribonuclease activity (3); double-stranded RNA-specific ribonuclease activity (9)
Aspect: molecular function
Evidence codes: IEA electronic annotation

Genes annotated directly: enables, IEA (12):
B9J08_001611, B9J08_003915, B9J08_004300, B9J08_004636, B9J08_005521, CJI97_001699, CJI97_004106, CJI97_004362, CJI97_004645, CJI97_004651, CJI97_005062, CJI97_005602

Further genes annotated to more specific terms (24):
B9J08_003749, B9J08_004351, CJI97_001224, CJI97_001011, B9J08_001295, B9J08_003876, CJI97_003985, CJI97_001861, CJI97_005144, B9J08_001607, B9J08_005060, CJI97_004414, CJI97_003823, B9J08_003795, B9J08_001380, B9J08_002661, B9J08_004039, B9J08_000933, CJI97_003568, CJI97_004716, CJI97_003030, CJI97_001703, B9J08_002299, B9J08_002888
